Compounds and their targets, Probes & Drugs
Organism: Homo sapiens
Each line gives the genes, then the name.

ADORA2A (cellular pActivity 6.83); ADORA3 (cellular pActivity 8.02); ADORA1 (cellular pActivity 9.09) -> LUF-5956
ADORA2A (cellular pActivity 6.89); ADORA1 (cellular pActivity 7.85) -> PD180299
ADORA2A (cellular pActivity 6.95); ADORA1 (cellular pActivity 7.73); ADORA3 (cellular pActivity 6.78) -> PD186763
ADORA2A (cellular pActivity 7.15); ADORA3 (cellular pActivity 9.6) -> PD182519
ADORA2A (cellular pActivity 7.16) -> PD182922
ADORA2A (cellular pActivity 7.27); ADORA1 (cellular pActivity 7.66) -> PD180336
ADORA2A (cellular pActivity 7.33); ADORA1 (cellular pActivity 9.4) -> PD183441
ADORA2A (cellular pActivity 7.41); ADORA3 (cellular pActivity 6.75); ADORA1 (cellular pActivity 8.92) -> PD180183
ADORA2A (cellular pActivity 7.6) -> PD241944
ADORA2A (cellular pActivity 7.72); ADORA2B (cellular pActivity 6.66); ADORA1 (cellular pActivity 8.24) -> PD180303
ADORA2A (cellular pActivity 8.99) -> HTL-1071
ADORA2A (inverse agonist; biochemical pActivity 9.89; cellular pActivity 9.92; drug target) -> KW-6356
ADORA2B -> PD133444
ADORA2B (agonist; biochemical pActivity 4.7) -> AB-NECA
ADORA2B (antagonist; biochemical pActivity 6.3) -> PD048763
ADORA2B (antagonist; biochemical pActivity 6.4) -> DAX
ADORA2B (antagonist; biochemical pActivity 7.01; cellular pActivity 7.2); ADORA2A (cellular pActivity 6.09); ADORA1 (cellular pActivity 5.89) -> BAY-545
ADORA2B (antagonist; biochemical pActivity 7.6) -> AS74
ADORA2B (antagonist; biochemical pActivity 7.7) -> AS16
ADORA2B (antagonist; biochemical pActivity 7.7) -> AS95
ADORA2B (antagonist; biochemical pActivity 7.8) -> AS94
ADORA2B (antagonist; biochemical pActivity 8.0) -> AS96
ADORA2B (antagonist; biochemical pActivity 8.4); CASP1 (inhibitor) -> AS101
ADORA2B (biochemical pActivity 5.16); ADORA2A (biochemical pActivity 7.16); ADORA1 (biochemical pActivity 7.04) -> PD074692
ADORA2B (biochemical pActivity 5.5); ADORA3 (biochemical pActivity 9.4; cellular pActivity 9.39) -> PD089149
ADORA2B (biochemical pActivity 5.55; cellular pActivity 5.55); ADORA1 (biochemical pActivity 5.82; cellular pActivity 5.82); ADORA2A (biochemical pActivity 6.21; cellular pActivity 6.21) -> PD179997
ADORA2B (biochemical pActivity 5.8; cellular pActivity 5.8) -> WAY-343972
ADORA2B (biochemical pActivity 6.52); ADORA3 (cellular pActivity 8.16); ADORA1 (cellular pActivity 9.21) -> LUF-5816
ADORA2B (biochemical pActivity 7.3) -> CVT5440
ADORA2B (biochemical pActivity 8.15; cellular pActivity 8.2) -> CVT-6694
ADORA2B (biochemical pActivity 8.22; cellular pActivity 8.22) -> CVT-7124
ADORA2B (cellular pActivity 10.08) -> PSB-1901
ADORA2B (cellular pActivity 4.56) -> ACEFYLLINE
ADORA2B (cellular pActivity 4.63) -> PD162653
ADORA2B (cellular pActivity 4.87) -> PD092788
ADORA2B (cellular pActivity 5.28) -> PD183219
ADORA2B (cellular pActivity 5.3); ADORA1 (cellular pActivity 5.77); ADORA2A (biochemical pActivity 9.36; cellular pActivity 9.11) -> PD127918
ADORA2B (cellular pActivity 5.35); ADORA3 (cellular pActivity 4.45); ADORA1 (biochemical pActivity 7.87; cellular pActivity 7.68) -> PD180514
ADORA2B (cellular pActivity 5.53) -> PD241668
ADORA2B (cellular pActivity 6.47) -> PD089125
